arylsulfatase activity
Homo sapiens, miEAA, miRPathDB GO Molecular function mature

microRNAs (1):
hsa-miR-5585-3p
